Organism: Mus musculus
Source: miEAA, GO Annotations indirect mature

microRNAs (6):
mmu-miR-370-3p, mmu-miR-5046, mmu-miR-19b-3p, mmu-miR-669n, mmu-miR-340-5p, mmu-miR-19a-3p

microRNA set: organic acid metabolic process (GO:0006082)
